# cfa-miR-8794

Organism: Canis lupus familiaris
Source: miRDB v6.0
Method: targets predicted by MirTarget, scored from 50 to 100; a score above 80 is most likely real

Predicted targets, score 80 to 90 (21):
- ALG9 (ALG9 alpha-1,2-mannosyltransferase)
- ARHGEF6 (Rac/Cdc42 guanine nucleotide exchange factor 6)
- ARRB1 (arrestin beta 1)
- AUNIP (aurora kinase A and ninein interacting protein)
- BBOF1 (basal body orientation factor 1)
- CXXC4 (CXXC finger protein 4)
- EMP1 (epithelial membrane protein 1)
- ENPP6 (ectonucleotide pyrophosphatase/phosphodiesterase 6)
- HNF1A (HNF1 homeobox A)
- LYSMD1 (LysM domain containing 1)
- NALF2 (NALCN channel auxiliary factor 2)
- NDUFAF4 (NADH:ubiquinone oxidoreductase complex assembly factor 4)
- OTUD7B (OTU deubiquitinase 7B)
- PEX19 (peroxisomal biogenesis factor 19)
- PTGES3 (prostaglandin E synthase 3)
- SBNO1 (strawberry notch homolog 1)
- TASP1 (taspase 1)
- UBAC2 (UBA domain containing 2)
- XK (X-linked Kx blood group antigen, Kell and VPS13A binding protein)
- YPEL5 (yippee like 5)
- ZNF362 (zinc finger protein 362)

Predicted targets, score 90 to 100 (3):
AIDA BLM IGSF5

Transcript models since retired from RefSeq, score 80 or more (43):
XM_003432005, XM_003639245, XM_003639537, XM_005618190, XM_005618429, XM_005624119, XM_005628864, XM_005632461, XM_005633491, XM_005638919, XM_014106757, XM_014107082, XM_014107083, XM_014107084, XM_014107085, XM_014107086, XM_014107087, XM_014107088, XM_014107089, XM_014107090, XM_014107091, XM_014107092, XM_014107093, XM_014107970, XM_014109696,
XM_014109698, XM_014109699, XM_014109704, XM_014109856, XM_014111714, XM_014111715, XM_014111716, XM_014111717, XM_014112276, XM_014112440, XM_014112441, XM_014119440, XM_014119441, XM_014122619, XM_844832, XM_845704, XM_848169, XM_857398
